Lower respiratory tract infection
Homo sapiens, Enrichr library DisGeNET

Set type: genes associated with a disease
Resource: https://www.disgenet.org

Genes (21):
SERPINA1, B3GAT1, COL6A1, FCN3, IL10, RFXAP, PER2, LAMA2, IL2, COL13A1, PNP, PRKDC, COL6A2, CIITA, TAC1, COL6A3, RFX5, RFXANK, CRP, CFTR, CD160
